microRNA set: telomere maintenance via recombination (GO:0000722)
Species: Homo sapiens
Database: miEAA, GO Annotations indirect mature

microRNAs (291):
hsa-miR-103a-3p, hsa-miR-107, hsa-miR-1182, hsa-miR-1207-5p, hsa-miR-122-3p, hsa-miR-122-5p, hsa-miR-1224-3p, hsa-miR-1228-3p, hsa-miR-1231, hsa-miR-124-3p, hsa-miR-1247-3p, hsa-miR-1252-3p, hsa-miR-125b-5p, hsa-miR-1262, hsa-miR-1267, hsa-miR-127-3p, hsa-miR-1271-3p, hsa-miR-1273h-5p, hsa-miR-1277-5p, hsa-miR-1295b-5p, hsa-miR-1301-5p, hsa-miR-1303, hsa-miR-1304-3p, hsa-miR-1307-3p, hsa-miR-130b-5p,
hsa-miR-142-3p, hsa-miR-143-5p, hsa-miR-146a-3p, hsa-miR-149-3p, hsa-miR-150-5p, hsa-miR-155-5p, hsa-miR-16-5p, hsa-miR-1909-3p, hsa-miR-190a-3p, hsa-miR-1910-3p, hsa-miR-1912-3p, hsa-miR-1915-3p, hsa-miR-192-5p, hsa-miR-193b-3p, hsa-miR-197-3p, hsa-miR-1976, hsa-miR-2116-3p, hsa-miR-212-5p, hsa-miR-214-5p, hsa-miR-215-5p, hsa-miR-216b-3p, hsa-miR-219a-1-3p, hsa-miR-221-3p, hsa-miR-222-3p, hsa-miR-223-5p,
hsa-miR-23b-3p, hsa-miR-25-3p, hsa-miR-25-5p, hsa-miR-26b-5p, hsa-miR-28-3p, hsa-miR-302c-3p, hsa-miR-30b-3p, hsa-miR-3120-5p, hsa-miR-3135b, hsa-miR-3149, hsa-miR-3150b-3p, hsa-miR-3159, hsa-miR-3160-3p, hsa-miR-3160-5p, hsa-miR-3174, hsa-miR-3188, hsa-miR-3190-5p, hsa-miR-3192-5p, hsa-miR-3194-3p, hsa-miR-32-5p, hsa-miR-324-5p, hsa-miR-328-3p, hsa-miR-335-3p, hsa-miR-34a-5p, hsa-miR-363-3p,
hsa-miR-3652, hsa-miR-367-3p, hsa-miR-367-5p, hsa-miR-3672, hsa-miR-3675-3p, hsa-miR-3685, hsa-miR-3689a-3p, hsa-miR-3689b-3p, hsa-miR-3689c, hsa-miR-3689d, hsa-miR-371a-5p, hsa-miR-371b-5p, hsa-miR-372-5p, hsa-miR-373-5p, hsa-miR-377-3p, hsa-miR-377-5p, hsa-miR-378a-5p, hsa-miR-384, hsa-miR-3925-3p, hsa-miR-3926, hsa-miR-3934-5p, hsa-miR-410-3p, hsa-miR-4257, hsa-miR-4261, hsa-miR-4263,
hsa-miR-4267, hsa-miR-4279, hsa-miR-4284, hsa-miR-4288, hsa-miR-4294, hsa-miR-4321, hsa-miR-4325, hsa-miR-4423-5p, hsa-miR-4430, hsa-miR-4454, hsa-miR-4484, hsa-miR-4487, hsa-miR-4496, hsa-miR-4514, hsa-miR-4524b-3p, hsa-miR-4537, hsa-miR-455-3p, hsa-miR-4638-5p, hsa-miR-4639-3p, hsa-miR-4640-5p, hsa-miR-4645-5p, hsa-miR-4651, hsa-miR-4653-3p, hsa-miR-4673, hsa-miR-4676-5p,
hsa-miR-4684-5p, hsa-miR-4689, hsa-miR-4692, hsa-miR-4701-3p, hsa-miR-4710, hsa-miR-4712-5p, hsa-miR-4713-5p, hsa-miR-4722-3p, hsa-miR-4726-3p, hsa-miR-4726-5p, hsa-miR-4727-5p, hsa-miR-4728-5p, hsa-miR-4735-5p, hsa-miR-4740-3p, hsa-miR-4753-3p, hsa-miR-4763-3p, hsa-miR-4766-5p, hsa-miR-4768-5p, hsa-miR-4769-3p, hsa-miR-4775, hsa-miR-4784, hsa-miR-4786-5p, hsa-miR-484, hsa-miR-485-3p, hsa-miR-490-3p,
hsa-miR-493-3p, hsa-miR-498-5p, hsa-miR-5011-5p, hsa-miR-504-3p, hsa-miR-508-5p, hsa-miR-509-3p, hsa-miR-5093, hsa-miR-511-3p, hsa-miR-511-5p, hsa-miR-513c-5p, hsa-miR-514b-5p, hsa-miR-520f-3p, hsa-miR-532-3p, hsa-miR-539-3p, hsa-miR-544a, hsa-miR-548aa, hsa-miR-548ac, hsa-miR-548an, hsa-miR-548ap-3p, hsa-miR-548bb-3p, hsa-miR-548d-3p, hsa-miR-548h-3p, hsa-miR-548s, hsa-miR-548t-3p, hsa-miR-548z,
hsa-miR-550a-3-5p, hsa-miR-550a-5p, hsa-miR-550b-2-5p, hsa-miR-552-3p, hsa-miR-5571-3p, hsa-miR-558, hsa-miR-5580-3p, hsa-miR-5584-5p, hsa-miR-5587-5p, hsa-miR-564, hsa-miR-5690, hsa-miR-5691, hsa-miR-5698, hsa-miR-570-3p, hsa-miR-571, hsa-miR-574-5p, hsa-miR-575, hsa-miR-576-5p, hsa-miR-590-3p, hsa-miR-604, hsa-miR-6073, hsa-miR-6075, hsa-miR-6086, hsa-miR-6134, hsa-miR-615-3p,
hsa-miR-616-5p, hsa-miR-632, hsa-miR-636, hsa-miR-647, hsa-miR-6499-3p, hsa-miR-6501-5p, hsa-miR-6502-5p, hsa-miR-6504-3p, hsa-miR-6511a-5p, hsa-miR-6514-3p, hsa-miR-6516-5p, hsa-miR-658, hsa-miR-6722-3p, hsa-miR-6727-3p, hsa-miR-6736-5p, hsa-miR-6741-3p, hsa-miR-6746-3p, hsa-miR-6746-5p, hsa-miR-6747-3p, hsa-miR-6748-5p, hsa-miR-6762-3p, hsa-miR-6762-5p, hsa-miR-6764-5p, hsa-miR-6767-3p, hsa-miR-6768-3p,
hsa-miR-6769a-5p, hsa-miR-6769b-5p, hsa-miR-6771-3p, hsa-miR-6771-5p, hsa-miR-6779-5p, hsa-miR-6780a-5p, hsa-miR-6785-5p, hsa-miR-6790-3p, hsa-miR-6794-3p, hsa-miR-6799-5p, hsa-miR-6805-3p, hsa-miR-6808-5p, hsa-miR-6809-3p, hsa-miR-6811-3p, hsa-miR-6812-3p, hsa-miR-6813-3p, hsa-miR-6817-5p, hsa-miR-6819-3p, hsa-miR-6821-3p, hsa-miR-6830-3p, hsa-miR-6833-3p, hsa-miR-6840-3p, hsa-miR-6842-3p, hsa-miR-6845-5p, hsa-miR-6847-3p,
hsa-miR-6849-3p, hsa-miR-6851-5p, hsa-miR-6858-3p, hsa-miR-6858-5p, hsa-miR-6864-3p, hsa-miR-6866-5p, hsa-miR-6867-5p, hsa-miR-6872-3p, hsa-miR-6877-3p, hsa-miR-6883-5p, hsa-miR-6888-3p, hsa-miR-6893-5p, hsa-miR-708-3p, hsa-miR-7106-5p, hsa-miR-7113-5p, hsa-miR-7151-3p, hsa-miR-744-3p, hsa-miR-764, hsa-miR-765, hsa-miR-766-3p, hsa-miR-766-5p, hsa-miR-769-5p, hsa-miR-770-5p, hsa-miR-7702, hsa-miR-7703,
hsa-miR-7844-5p, hsa-miR-7847-3p, hsa-miR-7851-3p, hsa-miR-7854-3p, hsa-miR-7855-5p, hsa-miR-7975, hsa-miR-7977, hsa-miR-874-5p, hsa-miR-877-5p, hsa-miR-891a-3p, hsa-miR-921, hsa-miR-92a-1-5p, hsa-miR-92a-3p, hsa-miR-92b-3p, hsa-miR-940, hsa-miR-96-5p
